Organism: Homo sapiens
Source: miEAA, NPInter mature

microRNAs (17):
- hsa-miR-140-3p
- hsa-miR-149-3p
- hsa-miR-214-3p
- hsa-miR-22-3p
- hsa-miR-222-3p
- hsa-miR-24-2-5p
- hsa-miR-4283
- hsa-miR-4291
- hsa-miR-516a-3p
- hsa-miR-516b-3p
- hsa-miR-608
- hsa-miR-612
- hsa-miR-642a-5p
- hsa-miR-646
- hsa-miR-654-3p
- hsa-miR-761
- hsa-miR-922

microRNA set: SNCB
